Organism: Homo sapiens
Source: Harmonizome dataset GO Biological Process Annotations 2025
Set type: biological process
Association: gene-biological process associations from curated gene annotations
Measurement: association by literature curation

Genes (82):
AGER, ANKRD6, APP, AXIN1, BIRC7, CARD9, CCDC88C, CCL19, CCL21, CCN2, CCR7, CD27, CRACR2A, DAB2IP, DKK1, DUSP19, DUSP22, DVL2, DVL3, EDA2R, EDAR, EDN1, F2RL1, FCGR2B, FGF19,
FLT4, FZD10, FZD7, GADD45A, GADD45B, GADD45G, HIPK2, HMGB1, HRAS, IL1B, LTBR, MAP3K10, MAP3K11, MAP3K5, MAP4K2, MAPK8IP1, MAPK8IP3, MAPKBP1, MBIP, MFHAS1, MINK1, MTURN, MYOC, NAIP, NOD2,
NRK, PJA2, PLCB1, PTK2B, PYCARD, RASSF2, RIPK1, RNF13, SDCBP, SEMA3A, SERPINF2, SH3RF1, SH3RF2, SH3RF3, SLAMF1, TAOK1, TAOK2, TAOK3, TIRAP, TLR3, TLR9, TNF, TNFRSF19, TNIK, TPD52L1,
TRAF4, UNC5CL, WNT16, WNT7A, WNT7B, XIAP, ZNF622

Gene list: positive regulation of JNK cascade
Any process that activates or increases the frequency, rate or extent of signal transduction mediated by the JNK cascade. (Gene Ontology, GO_0046330)
Link: http://amigo.geneontology.org/amigo/term/GO:0046330
